Organism: Homo sapiens
Source: Harmonizome dataset DisGeNET Gene-Disease Associations
Set type: disease
Association: gene-disease associations curated from genetic association studies
Measurement: genetic association by data aggregation from genome-wide association and other genetic association studies

Genes (9):
ALK, CEACAM5, EGFR, EPX, FECH, FOLH1, KRAS, ROS1, STAT1

Set: Lymphangitis
A lymphatic system disease that is characterized by inflammation of the lymphatic channels which occurs as a result of infection at a site distal to the channel. It is caused by Streptococcus pyogenes (Group A strep) or Staphylococcus aureus. Lymphangitis is also sometimes called blood poisoning. (Human Disease Ontology, DOID_9317)
Link: https://www.disgenet.org/browser/0/1/0/C0024225
